Organism: Danio rerio
Source: Alliance of Genome Resources disease annotations
Evidence codes: IEA electronic annotation

Associated genes (1):
- matr3l1.1 (matrin 3-like 1.1): implicated via orthology, IEA based on MATR3 (Hsa)

Disease: amyotrophic lateral sclerosis type 21
An amyotrophic lateral sclerosis that has material basis in mutation in the MATR3 gene on chromosome 5.
Identifier: DOID:0060212
Synonyms: ALS21; AMYOTROPHIC LATERAL SCLEROSIS 21; amyotropic lateral sclerosis 21; distal myopathy 2; distal myopathy with vocal cord and pharyngeal signs; Distal Myopathy with Vocal Cord Weakness
Parent terms: is a distal myopathy; is a amyotrophic lateral sclerosis; is a laryngeal disease; is a Pharyngeal Diseases
